FN3K
Homo sapiens, miEAA, miRTarBase mature

microRNAs (66):
hsa-miR-1207-5p, hsa-miR-1249-5p, hsa-miR-1275, hsa-miR-139-3p, hsa-miR-149-3p, hsa-miR-184, hsa-miR-1908-5p, hsa-miR-1909-3p, hsa-miR-211-3p, hsa-miR-30c-1-3p, hsa-miR-30c-2-3p, hsa-miR-3126-5p, hsa-miR-3179, hsa-miR-3191-3p, hsa-miR-3202, hsa-miR-328-5p, hsa-miR-335-5p, hsa-miR-4271, hsa-miR-4450, hsa-miR-4525, hsa-miR-4534, hsa-miR-4665-5p, hsa-miR-4716-3p, hsa-miR-4723-5p, hsa-miR-4725-3p,
hsa-miR-4747-5p, hsa-miR-4763-3p, hsa-miR-4787-5p, hsa-miR-4802-5p, hsa-miR-483-5p, hsa-miR-5010-5p, hsa-miR-509-3p, hsa-miR-5091, hsa-miR-5196-5p, hsa-miR-542-5p, hsa-miR-5698, hsa-miR-625-5p, hsa-miR-6515-5p, hsa-miR-6717-5p, hsa-miR-6722-3p, hsa-miR-6731-5p, hsa-miR-6780b-5p, hsa-miR-6783-5p, hsa-miR-6788-5p, hsa-miR-6794-5p, hsa-miR-6795-5p, hsa-miR-6797-5p, hsa-miR-6798-5p, hsa-miR-6870-5p, hsa-miR-6871-5p,
hsa-miR-6875-5p, hsa-miR-6878-5p, hsa-miR-6885-5p, hsa-miR-6887-5p, hsa-miR-6894-5p, hsa-miR-7109-5p, hsa-miR-7111-5p, hsa-miR-7154-3p, hsa-miR-765, hsa-miR-766-5p, hsa-miR-7704, hsa-miR-7845-5p, hsa-miR-8082, hsa-miR-8085, hsa-miR-8089, hsa-miR-92b-5p
